microRNA set: RNA-mediated gene silencing (GO:0031047)
Species: Homo sapiens
Database: miEAA, GO Annotations mature

microRNAs (3):
hsa-miR-181c-5p hsa-miR-665 hsa-miR-9-5p
